# Drought induced 19 protein-like, zinc-binding domain

Organism: Homo sapiens
Source: Harmonizome dataset InterPro Predicted Protein Domain Annotations
Set type: protein domain
Association: protein-protein domain associations by sequence similarity to domain signatures
Measurement: association by computational motif search

Genes (7):
KCMF1, RNF114, RNF125, RNF138, RNF166, ZEB1, ZEB2

Link: https://www.ebi.ac.uk/interpro/entry/IPR008598
